Disease: spondyloepimetaphyseal dysplasia with joint laxity type 2
Species: Homo sapiens
Database: Alliance of Genome Resources disease annotations
Description: A spondyloepimetaphyseal dysplasia with joint laxity characterized by short stature, distinctive midface retrusion, progressive knee malalignment, generalized ligamentous laxity, multiple joint dislocations, and mild spinal deformity that has material basis in heterozygous mutation in KIF22 on chromosome 16p11.2.
Identifier: DOID:0112199
Synonyms: KIF22-related condition; SEMDJL2; SEMD-MD; spondyloepimetaphyseal dysplasia with joint laxicity, Hall type; spondyloepimetaphyseal dysplasia with joint laxity, Hall type; spondyloepimetaphyseal dysplasia with joint laxity, leptodactylic type
Parent terms: is a autosomal dominant disease; is a spondyloepimetaphyseal dysplasia with joint laxity
Evidence codes: IAGP association of genotype and phenotype

Associated genes (1):
- KIF22 (kinesin family member 22): implicated, IAGP
